Curated Gene Ontology annotations of one organism
Evidence codes: ISS sequence or structural similarity

host cell nucleus (cellular component, GO:0042025)
- vpx (Protein Vpx): located in, ISS

Organism: Simian immunodeficiency virus (AGM155 ISOLATE)
